Organism: Danio rerio
Source: Gene Ontology annotations
Aspect: molecular function
Further genes annotated only to more specific terms: 760
Evidence codes: IBA biological aspect of ancestor; IEA electronic annotation; ISS sequence or structural similarity

Genes annotated directly (4):
- cd79a (CD79a molecule, immunoglobulin-associated alpha): contributes to, IBA
- nfam1 (NFAT activating protein with ITAM motif 1): enables, IEA; IBA
- cd79b (CD79b molecule, immunoglobulin-associated beta): contributes to, IBA
- lgr4 (leucine rich repeat containing G protein-coupled receptor 4): enables, ISS

Genes annotated directly: enables, IEA (122):
chrna1, adgrv1, adgre13, chrna2b, adgra1b, celsr3, vipr1a, adgre5b.1, adgrf3a, adgrl3.1, si:dkey-23c22.9, adgrl1a, gabrp, glra1, adgrf6, glra4b, adgrg4b, htr3a, chrna9a, chrna10a, gabra6a, gcgrb, adgrg2a, gabrz, adgrf8,
adgrg11, gabrr2b, celsr1a, glp2r, calcrl2, adgrl2a, adcyap1r1a, ryk, tlr4ba, gabra2a, gabrb1, gabra1, adgrb1a, smo, chrna10b, adgrd2, chadla, thbd, gabrb3, gabrb4, gipr, chrna9b, pycr1a, calcr, fzd9a,
tlr4bb, tlr4al, gabrg2, chrna11, chrnb5b, chrna3, gabra6b, crhr1, gabrg3, glra3, pth2ra, adgrl2b.1, tlr5a, adgre14, fzd3a, adgrb3, vipr1b, tlr2, calcrlb, adgrd1, adgre15, gabrr1, pth2rb, gabrr2a, gabra5,
gabrg1, si:dkey-100n23.5, glra4a, gcgra, adgra1a, chrng, adgrf3b, chrne, adgrg6, adgra3, plxnb2b, fzd3b, gabrb2a, ghrhrb, fas, adgrg1, adgre9, adgre11, gabrd, gabrb2b, ephb3b, gabra2b, adgrl1b, glrba, chrnb4,
crhr2, adgrl4, gpr143, plxna2, adgre5b.3, chrnb5a, chrna8, adgrg4a, fzd5, adgre5a, adgrg3, fzd4, adgre5b.2, gabrr3b, celsr1b, chrna4a, chrnb2, chrnb1l, gabra3, adgre10, zgc:153759, adgrb2

Genes annotated directly: enables, IBA (22):
- pla2r1 (phospholipase A2 receptor 1)
- cd44b (CD44 molecule (IN blood group) b)
- lyve1b (lymphatic vessel endothelial hyaluronic receptor 1b)
- lmbr1l (limb development membrane protein 1 like)
- ly75 (lymphocyte antigen 75)
- si:dkey-23a13.2 (si:dkey-23a13.2)
- cd44a (CD44 molecule (IN blood group) a)
- edar (ectodysplasin A receptor)
- lyve1a (lymphatic vessel endothelial hyaluronic receptor 1a)
- antxr1c (ANTXR cell adhesion molecule 1c)
- lmbr1 (limb development membrane protein 1)
- zgc:154125 (zgc:154125)
- nrxn1a (neurexin 1a)
- si:ch211-170d8.8 (si:ch211-170d8.8)
- mrc2 (mannose receptor, C-type 2)
- antxr1d (ANTXR cell adhesion molecule 1d)
- si:cabz01036022.1 (si:cabz01036022.1)
- nrxn1b (neurexin 1b)
- nrxn3b (neurexin 3b)
- nrxn3a (neurexin 3a)
- mrc1a (mannose receptor, C type 1a)
- antxr1a (ANTXR cell adhesion molecule 1a)

GO term: transmembrane signaling receptor activity
Combining with an extracellular or intracellular signal and transmitting the signal from one side of the membrane to the other to initiate a change in cell activity or state as part of signal transduction.
Identifier: GO:0004888
Synonyms: transmembrane signalling receptor activity
Parent terms: is a signaling receptor activity
Child terms with annotated genes: opsonin receptor activity (1); complement receptor activity (13); cytokine receptor activity (63); G protein-coupled receptor activity (648); olfactory receptor activity (113); osmosensor activity (1); death receptor activity (5); netrin receptor activity (5); axon guidance receptor activity (2); glutamate receptor activity (32); hedgehog receptor activity (3); sulfonylurea receptor activity (3); taste receptor activity (5); acetylcholine receptor activity (15); nucleotide receptor activity (15); GABA receptor activity (25); semaphorin receptor activity (11); transmembrane receptor protein kinase activity (79); apolipoprotein A-I receptor activity (1); collagen receptor activity (4); neuregulin receptor activity (1); Wnt receptor activity (2); mechanoreceptor activity (2)
